# regulation of microtubule-based movement

Organism: Drosophila melanogaster
Source: Gene Ontology annotations
Aspect: biological process
Evidence codes: IBA biological aspect of ancestor; IDA direct assay; IMP mutant phenotype

Any process that modulates the rate, frequency, or extent of microtubule-based movement, the movement of organelles, other microtubules and other particles along microtubules, mediated by motor proteins.

Genes annotated directly (3):
- ens (ensconsin): involved in, IDA PMID:19081075; IMP PMID:19081075
- tau (tau): involved in, IBA
- Pat1 (Protein interacting with APP tail-1): involved in, IMP PMID:20630947

Further genes annotated to more specific terms (11):
- CG10958 (uncharacterized protein)
- CG10510 (uncharacterized protein)
- Apc (APC-like)
- Bug22 (Basal body up regulated gene 22)
- Doa (Darkener of apricot)
- BORCS5 (BLOC-1 related complex subunit 5)
- DCTN2-p50 (Dynactin 2, p50 subunit)
- CG30259 (uncharacterized protein)
- eEF1gamma (eukaryotic translation elongation factor 1 gamma)
- CG18675 (uncharacterized protein)
- CG13436 (uncharacterized protein)

Identifier: GO:0060632
Parent terms: is a regulation of microtubule-based process
Regulates: regulates microtubule-based movement
Child terms with annotated genes: regulation of cilium movement (6); regulation of organelle transport along microtubule (3); regulation of axo-dendritic protein transport (1); regulation of retrograde axon cargo transport (1)
